# Hoxb4

Organism: Mus musculus
Source: miEAA, TransmiR Transcription factors precursor

microRNAs (79):
mmu-mir-6236, mmu-mir-7578, mmu-mir-8090, mmu-mir-7227, mmu-mir-7051, mmu-mir-6541, mmu-mir-7065, mmu-mir-423, mmu-mir-30e, mmu-mir-6987, mmu-mir-27a, mmu-mir-345, mmu-mir-8099-1, mmu-mir-1907, mmu-mir-16-2, mmu-mir-3084-1, mmu-mir-7b, mmu-mir-188, mmu-mir-1934, mmu-mir-3473e, mmu-mir-7094-2, mmu-mir-3473d, mmu-mir-7068, mmu-mir-7043, mmu-mir-30c-1,
mmu-mir-5121, mmu-mir-3099, mmu-mir-425, mmu-mir-6924, mmu-mir-6976, mmu-mir-6999, mmu-mir-7092, mmu-mir-6387, mmu-mir-7687, mmu-mir-500, mmu-mir-5135, mmu-mir-24-2, mmu-mir-709, mmu-mir-5620, mmu-mir-223, mmu-mir-2861, mmu-mir-701, mmu-mir-8108, mmu-mir-6376, mmu-mir-6979, mmu-mir-6986, mmu-mir-7069, mmu-mir-15b, mmu-mir-7073, mmu-mir-7063,
mmu-mir-3092, mmu-mir-6966, mmu-mir-7009, mmu-mir-6958, mmu-mir-21a, mmu-mir-7047, mmu-mir-501, mmu-mir-7a-1, mmu-mir-6925, mmu-mir-7237, mmu-mir-6897, mmu-mir-191, mmu-mir-8109, mmu-mir-3064, mmu-mir-362, mmu-mir-6538, mmu-mir-6990, mmu-mir-532, mmu-mir-7089, mmu-mir-6916, mmu-mir-8114, mmu-mir-6984, mmu-mir-3960, mmu-mir-8097, mmu-mir-3082,
mmu-mir-23a, mmu-mir-702, mmu-mir-5114, mmu-mir-7676-2
